Organism: Homo sapiens
Source: Probes & Drugs

Targets (8):
- PTGS2 (prostaglandin-endoperoxide synthase 2): biochemical pActivity 5.33
- SLC6A4 (solute carrier family 6 member 4): biochemical pActivity 4.52
- PTGS1 (prostaglandin-endoperoxide synthase 1): biochemical pActivity 5.96
- HSD17B10 (hydroxysteroid 17-beta dehydrogenase 10): biochemical pActivity 4.45
- FFP: biochemical pActivity 4.5
- LMNA (lamin A/C): biochemical pActivity 7.1
- CYP2C19 (cytochrome P450 family 2 subfamily C member 19): cellular pActivity 4.02
- SLC6A3 (solute carrier family 6 member 3): biochemical pActivity 4.62

Compound: AMPHOTERICIN B
